GO term: phosphopyruvate hydratase activity
Species: Rattus norvegicus
Database: Gene Ontology annotations
Description: Catalysis of the reaction: 2-phospho-D-glycerate = phosphoenolpyruvate + H2O.
Identifier: GO:0004634
Synonyms: 2-phospho-D-glycerate-hydrolase activity
Parent terms: is a hydro-lyase activity
Aspect: molecular function
Evidence codes: EXP inferred from experiment; IBA biological aspect of ancestor; IDA direct assay; IEA electronic annotation; ISO sequence orthology; ISS sequence or structural similarity; TAS traceable author statement

Genes annotated directly (4):
- Eno1 (enolase 1): enables, IDA PMID:7964722; EXP PMID:8594891; IEA; IBA; 1 more
- Eno4 (enolase 4): enables, IEA; ISO
- Eno3 (enolase 3): enables, IDA PMID:8594891; IEA; IBA; ISO
- Eno2 (enolase 2): enables, IDA PMID:15720133; TAS PMID:2865729; IDA PMID:7964722; IEA; 2 more
